Organism: Homo sapiens
Source: miEAA, miRTarBase mature

microRNAs (1):
- hsa-miR-30a-5p

microRNA set: EFL1
